# myopathy, lactic acidosis, and sideroblastic anemia 1

Organism: Homo sapiens
Source: Alliance of Genome Resources disease annotations
Evidence codes: IAGP association of genotype and phenotype; IEA electronic annotation

A myopathy, lactic acidosis, and sideroblastic anemia that has material basis in homozygous or compound heterozygous mutation in PUS1 on 12q24.

Associated genes (1):
- PUS1 (pseudouridine synthase 1): implicated via orthology, IEA based on Pus1 (Mmu) | implicated, IAGP

Identifier: DOID:0111185
Synonyms: MLASA1; PUS1-RELATED CONDITION
Parent terms: is a myopathy, lactic acidosis, and sideroblastic anemia
